Rho GDP-dissociation inhibitor activity
Bos taurus, Gene Ontology annotations

Prevents the dissociation of GDP from the small GTPase Rho, thereby preventing GTP from binding.

Identifier: GO:0005094
Parent terms: is a GDP-dissociation inhibitor activity
Aspect: molecular function
Evidence codes: IBA biological aspect of ancestor; IEA electronic annotation; ISS sequence or structural similarity

Genes annotated directly (3):
- ARHGDIA (Rho GDP dissociation inhibitor alpha): enables, IEA; ISS; IBA
- ARHGDIB (Rho GDP dissociation inhibitor beta): enables, IEA; ISS; IBA
- ARHGDIG (Rho GDP dissociation inhibitor gamma): enables, IEA; IBA
